Organism: Rattus norvegicus
Source: Gene Ontology annotations
Aspect: biological process
Evidence codes: IBA biological aspect of ancestor; IEA electronic annotation; IEP expression pattern; ISO sequence orthology; ISS sequence or structural similarity

Genes annotated directly (28):
- Dnmt3a (DNA methyltransferase 3 alpha): involved in, IEP PMID:17148264
- Dnmt1 (DNA methyltransferase 1): involved in, IEP PMID:17148264
- Nabp2 (nucleic acid binding protein 2): involved in, ISS; IBA; ISO
- Top2a (DNA topoisomerase II alpha): involved in, IEP PMID:22965249
- Star (steroidogenic acute regulatory protein): involved in, IEP PMID:18821396
- Mta1 (metastasis associated 1): involved in, ISS; IBA; ISO
- Abcg5 (ATP binding cassette subfamily G member 5): involved in, IEP PMID:17132608
- Mecp2 (methyl CpG binding protein 2): involved in, IEP PMID:17148264
- Rnf168 (ring finger protein 168): involved in, ISS; IEA; ISO
- Rnf8 (ring finger protein 8): involved in, ISS; IEA; ISO
- Cyp11a1 (cytochrome P450, family 11, subfamily a, polypeptide 1): involved in, IEP PMID:18821396
- Icam1 (intercellular adhesion molecule 1): involved in, IEP PMID:20385203
- Cyp17a1 (cytochrome P450, family 17, subfamily a, polypeptide 1): involved in, IEP PMID:18821396
- Abcb1b (ATP-binding cassette, sub-family B member 1B): involved in, IEP PMID:16494520
- Lzic (leucine zipper and CTNNBIP1 domain containing): involved in, IEP PMID:19444910
- Ccr5 (C-C motif chemokine receptor 5): involved in, IEP PMID:16937495
- Cyp19a1 (cytochrome P450, family 19, subfamily a, polypeptide 1): involved in, IEP PMID:18821396
- Cyp2r1 (cytochrome P450, family 2, subfamily r, polypeptide 1): involved in, IEP PMID:16806633
- Nes (nestin): involved in, IEP PMID:12445635
- Alad (aminolevulinate dehydratase): involved in, IEP PMID:17916974
- Nabp1 (nucleic acid binding protein 1): involved in, ISS; IBA; ISO
- Atm (ATM serine/threonine kinase): acts upstream of or within, ISO | involved in, IEA; ISO
- Vcam1 (vascular cell adhesion molecule 1): involved in, IEP PMID:19714308
- Rrm1 (ribonucleotide reductase catalytic subunit M1): involved in, IEP PMID:19444910
- Dnmt3b (DNA methyltransferase 3 beta): involved in, IEP PMID:17148264
- Aen (apoptosis enhancing nuclease): involved in, ISS; IEA; ISO
- Nhej1 (nonhomologous end-joining factor 1): involved in, ISO; ISS PMID:16439205
- Krt14 (keratin 14): involved in, IEP PMID:12793764

Genes annotated directly: involved in, IEA; ISO (5):
- Cop1 (COP1, E3 ubiquitin ligase)
- Inip (INTS3 and NABP interacting protein)
- Ints3 (integrator complex subunit 3)
- Smpd1 (sphingomyelin phosphodiesterase 1)
- Topbp1 (DNA topoisomerase II binding protein 1)

Genes annotated directly: acts upstream of or within, ISO | involved in, IEA (4):
- Rad54l (RAD54 like)
- Lig4 (DNA ligase 4)
- Xrcc6 (X-ray repair cross complementing 6)
- Rad54b (RAD54 homolog B)

Genes annotated directly: involved in, ISO (10):
Brat1, Brca1, C1h10orf90, Clk2, Eya1, Eya3, Kat5, Mrnip, Paxip1, Rfwd3

Genes annotated directly: involved in, ISS; ISO (7):
- Brcc3 (BRCA1/BRCA2-containing complex subunit 3)
- Babam1 (BRISC and BRCA1 A complex member 1)
- Usp28 (ubiquitin specific peptidase 28)
- Uimc1 (ubiquitin interaction motif containing 1)
- Stk11 (serine/threonine kinase 11)
- Babam2 (BRISC and BRCA1 A complex member 2)
- Abraxas1 (abraxas 1, BRCA1 A complex subunit)

Genes annotated directly: acts upstream of or within, ISO (6):
- Prkdc (protein kinase, DNA-activated, catalytic subunit)
- Nek1 (NIMA-related kinase 1)
- Tp53bp2 (tumor protein p53 binding protein, 2)
- Xrcc4 (X-ray repair cross complementing 4)
- Dclre1c (DNA cross-link repair 1C)
- Bax (BCL2 associated X, apoptosis regulator)

Genes annotated directly: involved in, IEA (4):
- Brcc3dc (BRCA1/BRCA2-containing complex, subunit 3, domain containing)
- Casp6 (caspase 6)
- Casp3 (caspase 3)
- Ticrr (TOPBP1-interacting checkpoint and replication regulator)

Shown not to apply (2):
- Brsk2 (BR serine/threonine kinase 2): involved in, ISS PMID:15150265
- Brsk1 (BR serine/threonine kinase 1): involved in, ISO

Further genes annotated to more specific terms (153):
Anxa1, Apobec1, Atr, Bak1, Bard1, Bbc3, Bcl2, Bcl2l1, Blm, Brca2, Cav1, Cbl, Ccl2, Ccl7, Ccn2, Ccnd1, Ccnd2, Cdkn1a, Cdkn2a, Chek2, Clock, Cnot12, Col2a1, Cryab, Cxcl1,
Cxcl10, Cxcl2, Cxcl6, Cyba, Dbn1, Dcun1d3, Ddias, Dnm2, Ect2, Eef1d, Egr1, Elk1, Entpd1, Ercc1, Ercc6, Ercc8, Fancd2, Fbxo4, Fga, Fignl1, Gadd45a, Gata3, Gpx1, Grb2, Gtf2h5,
H2ac1, H2ac10, H2ac12, H2ac18, H2ac20, H2ac21, H2ac23, H2ac25, H2ac4, H2aj, H2ax, Hamp, Hif1a, Hist1h2ac, Hist1h2af, Hist1h2ah, Hist1h2ai, hist1h2ail2, Hist1h2al1, Hist1h2an, Hist2h2aa2, Hp, Hras, Hsf1, Hspa5,
Hus1, Il1a, Il1b, Il6, Il6r, Il7, Ino80, Ints7, Itgb1, Itgb6, Kars1, Kdm1a, Kdm4d, Lcn10, Lcn2, LOC100910554, Lrp2, Map3k20, Mapk14, Mapt, Mdm2, Men1, Mfn2, Mgmt, Mir21,
Msh2, Nampt, Net1, Nipbl, Nox4, Nucks1, Parp1, Pdxk, Pdxkl1, Pmaip1, Pml, Polb, Polg, Prap1, Prkaa1, Ptprc, Rad1, Rad51, Rad51ap1, Rad9a, Rad9b, Rhno1, Rhob, Rnf4, Rpl13a,
Rpl26, Sfrp1, Sfrp2, Sirt1, Smad3, Snai2, Socs3, Sod2, Spidr, Swi5, Tank, Tgfb1, Thbd, Tigar, Tmem109, Tnf, Top1, Tp53, Tp53bp1, Trex1, Tspyl5, Vwf, Wrn, Xrcc2, Xrcc5,
Xrra1, Yap1, Zmpste24

GO term: response to ionizing radiation
Any process that results in a change in state or activity of a cell or an organism (in terms of movement, secretion, enzyme production, gene expression, etc.) as a result of a ionizing radiation stimulus. Ionizing radiation is radiation with sufficient energy to remove electrons from atoms and may arise from spontaneous decay of unstable isotopes, resulting in alpha and beta particles and gamma rays. Ionizing radiation also includes X-rays.
Identifier: GO:0010212
Synonyms: response to ionising radiation; response to ionizing radiation stimulus
Parent terms: is a response to radiation
Child terms with annotated genes: response to X-ray (45); response to gamma radiation (97); cellular response to ionizing radiation (105)
